Organism: Rattus norvegicus
Source: Alliance of Genome Resources disease annotations
Evidence codes: IAGP association of genotype and phenotype; IEA electronic annotation; IEP expression pattern

Associated genes (59):
- Bad (BCL2-associated agonist of cell death): marker via orthology, IEA based on BAD (Hsa)
- Prom1 (prominin 1): implicated via orthology, IEA based on PROM1 (Hsa)
- Abca4 (ATP binding cassette subfamily A member 4): implicated via orthology, IEA based on ABCA4 (Hsa)
- Efemp1 (EGF-like fibulin extracellular matrix protein 1): marker via orthology, IEA based on EFEMP1 (Hsa)
- Eln (elastin): marker via orthology, IEA based on ELN (Hsa)
- Ercc6 (ERCC excision repair 6, chromatin remodeling factor): marker via orthology, IEA based on ERCC6 (Hsa)
- Gstm1 (glutathione S-transferase mu 1): implicated via orthology, IEA based on GSTM1 (Hsa) | marker via orthology, IEA based on GSTM1 (Hsa)
- Hsc70-ps1 (heat shock cognate protein 70, pseudogene 1): marker via orthology, IEA based on HSPA8 (Hsa)
- C2 (complement C2): implicated via orthology, IEA based on C2 (Hsa)
- C3 (complement C3): implicated via orthology, IEA based on C3 (Hsa)
- Il17a (interleukin 17A): marker via orthology, IEA based on IL17A (Hsa) | implicated via orthology, IEA based on IL17A (Hsa)
- Nqo1 (NAD(P)H quinone dehydrogenase 1): implicated via orthology, IEA based on NQO1 (Hsa)
- Tra2b (transformer 2 beta): marker via orthology, IEA based on TRA2B (Hsa)
- Ccl12 (C-C motif chemokine ligand 12): marker via orthology, IEA based on CCL2 (Hsa)
- Srsf10 (serine and arginine rich splicing factor 10): marker via orthology, IEA based on SRSF10 (Hsa)
- Crp (C-reactive protein): implicated via orthology, IEA based on CRP (Hsa) | marker via orthology, IEA based on CRP (Hsa)
- mt-Nd4 (NADH dehydrogenase 4, mitochondrial): implicated via orthology, IEA based on MT-ND4 (Hsa)
- Kdr (kinase insert domain receptor): implicated via orthology, IEA based on KDR (Hsa)
- Gstm2 (glutathione S-transferase mu 2): marker via orthology, IEA based on GSTM1 (Hsa) | implicated via orthology, IEA based on GSTM1 (Hsa)
- Nfe2l2 (NFE2 like bZIP transcription factor 2): implicated via orthology, IEA based on NFE2L2 (Hsa)
- Cfb (complement factor B): implicated via orthology, IEA based on C2 (Hsa), CFB (Hsa)
- Adipor1 (adiponectin receptor 1): implicated via orthology, IEA based on ADIPOR1 (Hsa)
- Mmp9 (matrix metallopeptidase 9): marker via orthology, IEA based on MMP9 (Hsa)
- Hspa8-ps23 (heat shock protein family A (Hsp70) member 8, pseudogene 23): marker via orthology, IEA based on HSPA8 (Hsa)
- Esr1 (estrogen receptor 1): implicated via orthology, IEA based on ESR1 (Hsa)
- Serpinf1 (serpin family F member 1): marker via orthology, IEA based on SERPINF1 (Hsa) | marker, IEP PMID:21191149
- Sod1 (superoxide dismutase 1): marker via orthology, IEA based on SOD1 (Hsa)
- Ercc2 (ERCC excision repair 2, TFIIH core complex helicase subunit): implicated via orthology, IEA based on ERCC2 (Hsa)
- Gsr (glutathione-disulfide reductase): implicated via orthology, IEA based on GSR (Hsa)
- Bmp4 (bone morphogenetic protein 4): marker via orthology, IEA based on BMP4 (Hsa)
- Htra1 (HtrA serine peptidase 1): implicated via orthology, IEA based on HTRA1 (Hsa)
- Serping1 (serpin family G member 1): implicated via orthology, IEA based on SERPING1 (Hsa)
- Apoe (apolipoprotein E): implicated via orthology, IEA based on APOE (Hsa)
- Pon1 (paraoxonase 1): implicated via orthology, IEA based on PON1 (Hsa)
- Sirt1 (sirtuin 1): marker via orthology, IEA based on SIRT1 (Hsa)
- Cx3cr1 (C-X3-C motif chemokine receptor 1): implicated via orthology, IEA based on CX3CR1 (Hsa)
- Bax (BCL2 associated X, apoptosis regulator): marker via orthology, IEA based on BAX (Hsa)
- Prph2 (peripherin 2): implicated via orthology, IEA based on PRPH2 (Hsa)
- Hspa8 (heat shock protein family A (Hsp70) member 8): marker via orthology, IEA based on HSPA8 (Hsa)
- Mir23a (microRNA 23a): marker via orthology, IEA based on MIR23A (Hsa)
- Best1 (bestrophin 1): implicated via orthology, IEA based on BEST1 (Hsa)
- Cryab (crystallin, alpha B): marker, IEP PMID:25483086
- Bax-ps2 (BCL2-associated X protein, pseudogene 2): marker via orthology, IEA based on BAX (Hsa)
- Ccr2 (C-C motif chemokine receptor 2): marker via orthology, IEA based on CCR2 (Hsa)
- Cfi (complement factor I): implicated via orthology, IEA based on CFI (Hsa)
- Cfh (complement factor H): implicated via orthology, IEA based on CFH (Hsa)
- Cdkn1a (cyclin-dependent kinase inhibitor 1A): marker via orthology, IEA based on CDKN1A (Hsa)
- Gstm5 (glutathione S-transferase, mu 5): marker via orthology, IEA based on GSTM3 (Hsa)
- Ppargc1a (PPARG coactivator 1 alpha): implicated via orthology, IEA based on PPARGC1A (Hsa)
- Samd7 (sterile alpha motif domain containing 7): implicated via orthology, IEA based on SAMD7 (Hsa)
- Cd36 (CD36 molecule): implicated, IAGP PMID:18288886
- Ccl2 (C-C motif chemokine ligand 2): marker via orthology, IEA based on CCL2 (Hsa)
- Mmp2 (matrix metallopeptidase 2): implicated via orthology, IEA based on MMP2 (Hsa)
- Cdkn1b (cyclin-dependent kinase inhibitor 1B): marker via orthology, IEA based on CDKN1B (Hsa)
- Tlr4 (toll-like receptor 4): implicated via orthology, IEA based on TLR4 (Hsa)
- Fbn2 (fibrillin 2): implicated via orthology, IEA based on FBN2 (Hsa)
- Serpine1 (serpin family E member 1): marker via orthology, IEA based on SERPINE1 (Hsa)
- Cacng3 (calcium voltage-gated channel auxiliary subunit gamma 3): implicated via orthology, IEA based on CACNG3 (Hsa)
- Fas (Fas cell surface death receptor): marker via orthology, IEA based on FAS (Hsa)

Further genes annotated to more specific terms (48):
- Pdgfrb (platelet derived growth factor receptor beta)
- Igf1r (insulin-like growth factor 1 receptor)
- Timp3 (TIMP metallopeptidase inhibitor 3)
- Cfhr1 (complement factor H-related 1)
- Tlr3 (toll-like receptor 3)
- Flt1 (Fms related receptor tyrosine kinase 1)
- Mapkapk3 (MAPK activated protein kinase 3)
- Tlr2 (toll-like receptor 2)
- Nos3 (nitric oxide synthase 3)
- Impg1 (interphotoreceptor matrix proteoglycan 1)
- Apob (apolipoprotein B)
- Timp1 (TIMP metallopeptidase inhibitor 1)
- Vldlr (very low density lipoprotein receptor)
- Hmcn1 (hemicentin 1)
- Clec3b (C-type lectin domain family 3, member B)
- Igfbp2 (insulin-like growth factor binding protein 2)
- Il6 (interleukin 6)
- Elovl4 (ELOVL fatty acid elongase 4)
- Cd46 (CD46 molecule)
- Epo (erythropoietin)
- Igf1 (insulin-like growth factor 1)
- Sod2 (superoxide dismutase 2)
- Cryba1 (crystallin, beta A1)
- Mthfr (methylenetetrahydrofolate reductase)
- Prdm13 (PR/SET domain 13)
- Pdgfb (platelet derived growth factor subunit B)
- Rdh8 (retinol dehydrogenase 8)
- Apoh (apolipoprotein H)
- Cfhr2l1 (complement factor H-related 2-like 1)
- Hif1a (hypoxia inducible factor 1 subunit alpha)
- Fbln5 (fibulin 5)
- Cdh3 (cadherin 3)
- Gstt1 (glutathione S-transferase theta 1)
- Mir210 (microRNA 210)
- Rp1l1 (RP1 like 1)
- Vegfa (vascular endothelial growth factor A)
- Chst6 (carbohydrate sulfotransferase 6)
- Ctnna1 (catenin alpha 1)
- Loxl1 (lysyl oxidase-like 1)
- C9 (complement C9)
- Rpgr (retinitis pigmentosa GTPase regulator)
- Cst3 (cystatin C)
- Clu (clusterin)
- Gstp1 (glutathione S-transferase pi 1)
- Impg2 (interphotoreceptor matrix proteoglycan 2)
- Timp2 (TIMP metallopeptidase inhibitor 2)
- Fgf2 (fibroblast growth factor 2)
- Anxa5 (annexin A5)

Disease: macular degeneration
A retinal degeneration characterized by gradual deterioration of light-sensing cells in the tissues at the back of the eye and has symptom vision loss.
Identifier: DOID:4448
Synonyms: macular degeneration of retina; macular degenerations; macular dystrophies; macular dystrophy; MACULAR DYSTROPHY WITH OR WITHOUT CONE DYSFUNCTION; MACULAR DYSTROPHY WITH OR WITHOUT EXTRAOCULAR FEATURES
Parent terms: is a retinal degeneration; is a Diseases of the Aged
Child terms with annotated genes: occult macular dystrophy (1); vitelliform macular dystrophy (5); bestrophinopathy (1); patterned macular dystrophy (4); retinitis pigmentosa 91 (2); retinal macular dystrophy (4); Sorsby's fundus dystrophy (1); congenital hypotrichosis with juvenile macular dystrophy (1); ectodermal dysplasia, ectrodactyly, and macular dystrophy syndrome (1); Kuhnt-Junius degeneration (30); degeneration of macula and posterior pole (54); macular retinal edema (14); X-Linked Macular Dystrophy (1)
